# ZSCAN12 (zinc finger and SCAN domain containing 12)

Organism: Homo sapiens
Source: ChEA3 tissue library, pancreas
Content: genes co-expressed with the factor in samples of this tissue

Co-expressed genes (300):
ZNF304, ZBTB6, TMEM170B, ZNF354C, POLR2M, BAG5, FAM169A, ZRANB1, ZIK1, ZNF776, OBI1, PPP4R2, ZNF510, CCNT1, ZNF45, ZNF227, HIPK3, MSANTD4, NAA30, DYRK1A, SDE2, TRIM23, PRMT9, SOCS4, EAF1,
GCC1, C9orf72, SLC71A1, SCAF8, RANBP6, SNX30, ZNF658B, SAMTOR, EIF4B, IPPK, KIAA0232, ZNF484, TYW2, ZNF197, ANKRD13C, ZNF24, FAM76B, LIN7C, HAPSTR1, RP11-1415C14.4, ZC3H12C, ASB7, AZIN1, RC3H2, SMU1,
SMARCE1, UBE3A, POLR2B, SUCO, IPMK, UFM1, SPOPL, ZNF501, MATR3, AP4E1, ZNF627, CRNKL1, ZNF263, BBS9, THAP9, RAD23B, KBTBD8, HSPA13, PRKAR1A, LIN54, ZNF658, STAG1, ZNF350, CDC42, WTAP,
R3HCC1L, ZNF625-ZNF20, FBXO33, GPBP1, LCA5, PPM1A, SPAST, TBCEL, DNAJB14, GTF2B, TLK2, DDX6, PLEKHF2, PARG, ZNF148, MAN1A2, BRAP, ING3, RAB33B, ZSCAN32, ZSCAN29, ZNF845, DBR1, MARCHF7, FBXL5,
CYLD, MIB1, SP3, ZNF134, SRP54, DDX20, FUBP1, EXOC8, EPC2, ARPP19, PRKD3, ZNF155, DHX40, ZNF180, KAT14, ITCH, SERINC1, MAPK6, POLI, ZNF418, SETD3, FEM1B, MRPS31P4, PGGT1B, PTBP2,
MOAP1, PSPC1, RLIM, PPP1R8, CNOT6L, IFT70B, BTBD10, ATMIN, WDR47, CDYL2, ACBD3, PPP4R3A, PNPLA8, HBP1, USP47, CDKL4, PPP1CB, CEP120, RBMXL1, LYSMD3, RBM12, FHIP2A, COP1, C21orf91, VCPIP1,
E2F6, ZDBF2, DNAJC3, XRCC6, ZNF17, MIER3, RBM27, ZNF518B, UNC119B, CTD-2666L21.1, RMND5A, DHX9, HMG20A, ZKSCAN4, MRFAP1L1, SAR1A, TSNAX, XPO4, ZZZ3, WDFY1, SGMS1, RTCB, SLC25A46, ZBTB10, ZDHHC20,
SPTY2D1, PPM1B, FGFR1OP2, GOLGA5, RAB11FIP2, GXYLT1P3, COG3, KLHL28, DCUN1D1, BZW1P2, HFM1, DPP8, WAPL, DNAJC27, ZNF267, SMAD5, PRPF39, ZNF559, CCNY, USP38, RAB30, CDV3, DDX24, PCDHAC1, NCOA4,
CSDE1, ZNF805, TAS2R64P, TBK1, BLTP3B, ZNF398, HNRNPK, GZF1, ZDHHC17, AL109923.1, NRIP1, MAP2K4, ZNF35, CAPN7, NKAPD1, RAP2A, DMXL1, RAPGEF2, TBC1D23, WDR20, EIF5, KLHL11, ZNF410, ZFAND4, ZKSCAN2,
ZXDA, ABHD17B, FBXO30, PKIA, HSF2, ANKRD49, DENND1B, SGTB, METTL14, ZUP1, GPRASP2, ZSCAN23, SMARCA5, BACH1, ZNF28, RAB21, ZNF433, RGS22, ANKMY2, ZNF711, ZNF79, GTF2A1, NUP54, IFT70A, ZNF25,
ZNF329, RAB8B, OR2C3, ABHD13, ZNF14, PDCL, STRN3, ZNF184, ZNF570, ATP6V1A, DOP1A, ARMCX5, SP4, MFAP3, ZNF256, FBXL3, MINDY3, ZNF441, RNF6, CDC14A, ZFY, MEX3C, BCLAF1, TXNDC16, IL13RA2,
THAP12, RSBN1, TMED2, SNX25, GDAP1, NUP58, RPS6KC1, SPART, LEMD3, ELAPOR2, TOP2B, ZNF468, ZFP91, PJA2, AP1AR, CSTF2T, TULP4, TMTC3, TMEM167A, HECTD1, SLAIN1, RP11-453E17.3, ZNF81, FAM204A, ATF2
